GO term: sinoatrial node development
Species: Sus scrofa
Database: Gene Ontology annotations
Description: The process whose specific outcome is the progression of the sinoatrial (SA) node over time, from its formation to the mature structure. The SA node is part of the cardiac conduction system that controls the timing of heart muscle contraction. It relays electrical signals to the AV node.
Identifier: GO:0003163
Synonyms: SA node development; SAN development
Parent terms: is a atrial cardiac muscle tissue development; part of cardiac conduction system development
Child terms with annotated genes: sinoatrial node cell differentiation (4)
Aspect: biological process
Evidence codes: IEA electronic annotation

Genes annotated directly (3):
- GATA6 (GATA binding protein 6): involved in, IEA
- SHOX2 (SHOX homeobox 2): involved in, IEA
- TBX5 (T-box transcription factor 5): involved in, IEA

Further genes annotated to more specific terms (3):
ISL1, MESP1, TBX18
